Disease: lactose intolerance
Species: Homo sapiens
Database: Rat Genome Database disease ontology annotations
Description: A carbohydrate metabolic disorder that is characterized by the impaired ability to digest lactose.
Identifier: DOID:10604
Synonyms: alactasia; Dairy Product Intolerance; Hypolactasia; Lactose Malabsorption; LM - lactose malabsorption; milk sugar intolerance
Parent terms: is a carbohydrate metabolic disorder; is a Malabsorption Syndromes
Child terms with annotated genes: Lactose Intolerance, Adult Type (1)
Evidence codes: IAGP association of genotype and phenotype

Genes annotated directly (9):
- ENG (endoglin): IAGP from ClinVar PMID:17576681
- GRIN2B (glutamate ionotropic receptor NMDA type subunit 2B): IAGP from ClinVar PMID:25741868
- DYRK1A (dual specificity tyrosine phosphorylation regulated kinase 1A): IAGP from ClinVar; IAGP from ClinVar PMID:25741868
- NALCN (sodium leak channel, non-selective): IAGP from ClinVar PMID:25683120
- ASXL3 (ASXL transcriptional regulator 3): IAGP from ClinVar PMID:25741868
- LCT (lactase): IAGP from ClinVar PMID:25741868
- MCM6 (minichromosome maintenance complex component 6): IAGP from ClinVar PMID:25741868
- H3-3B (H3.3 histone B): IAGP from ClinVar PMID:28492532
- MAST3 (microtubule associated serine/threonine kinase 3): IAGP from ClinVar PMID:25741868

Genes annotated directly: IAGP from ClinVar (5):
CHAMP1 ADNP CSNK2A1 SCN2A SETBP1
